Organism: Homo sapiens
Source: Gene Ontology annotations
Aspect: cellular component
Evidence codes: IBA biological aspect of ancestor; IDA direct assay; IPI physical interaction

Genes annotated directly (2):
- CLPP (caseinolytic mitochondrial matrix peptidase proteolytic subunit): part of, IDA PMID:11923310; IPI PMID:15522782; IBA
- CLPX (caseinolytic mitochondrial matrix peptidase chaperone subunit X): part of, IDA PMID:11923310; IPI PMID:15522782; IDA PMID:22710082

GO term: endopeptidase Clp complex
A protein complex comprised of members of the ClpX, ClpC, ClpD, ClpP or ClpR protein families. ClpPs are the proteolytic subunit of active complexes, and ClpA and ClpX form the regulatory subunits. Enzymatically active and inactive complexes can form.
Identifier: GO:0009368
Parent terms: is a catalytic complex
Child terms with annotated genes: mitochondrial endopeptidase Clp complex (1)
